postsynaptic intermediate filament cytoskeleton organization
Sus scrofa, Gene Ontology annotations

A process that is carried out at the cellular level which results in the assembly, arrangement of constituent parts, or disassembly of cytoskeletal structures comprised of intermediate filament and their associated proteins in the postsynaptic cytoskeleton.

Identifier: GO:0099185
Parent terms: is a intermediate filament cytoskeleton organization; is a postsynaptic cytoskeleton organization
Aspect: biological process
Evidence codes: IEA electronic annotation

Genes annotated directly (3):
- INA (internexin neuronal intermediate filament protein alpha): involved in, IEA
- NEFL (neurofilament light chain): involved in, IEA
- NEFH (neurofilament heavy chain): involved in, IEA
